GO term: equatorial microtubule organizing center
Species: Candida parapsilosis CDC317
Database: Gene Ontology annotations
Description: A microtubule organizing center formed by a band of gamma-tubulin that is recruited to a circumferential band of F-actin at the midpoint of a cell and which nucleates microtubules from the cell division site at the end of mitosis.
Identifier: GO:0000923
Synonyms: EMTOC; equatorial microtubule organising centre
Parent terms: is a microtubule organizing center; part of cell division site
Aspect: cellular component
Evidence codes: IEA electronic annotation

Genes annotated directly (2):
- CPAR2_204760 (uncharacterized protein): located in, IEA
- TUB4 (gamma-tubulin): located in, IEA
